microRNA set: EPS15
Species: Homo sapiens
Database: miEAA, NPInter mature

microRNAs (77):
hsa-miR-557, hsa-miR-1290, hsa-miR-491-3p, hsa-miR-23c, hsa-miR-371a-3p, hsa-miR-302c-3p, hsa-miR-7-1-3p, hsa-miR-562, hsa-miR-1912-3p, hsa-miR-23a-3p, hsa-miR-548v, hsa-miR-3126-3p, hsa-miR-23b-3p, hsa-miR-1243, hsa-miR-940, hsa-miR-150-3p, hsa-miR-3128, hsa-miR-216a-3p, hsa-miR-4330, hsa-miR-589-3p, hsa-miR-2115-3p, hsa-miR-7-2-3p, hsa-miR-146a-3p, hsa-miR-374a-3p, hsa-miR-621,
hsa-miR-3125, hsa-miR-1178-3p, hsa-miR-3201, hsa-miR-219a-2-3p, hsa-miR-30e-3p, hsa-miR-30d-3p, hsa-miR-4312, hsa-miR-29b-2-5p, hsa-miR-1251-5p, hsa-miR-129-1-3p, hsa-miR-761, hsa-miR-138-2-3p, hsa-miR-1261, hsa-miR-2116-3p, hsa-miR-3145-3p, hsa-miR-199a-3p, hsa-miR-4270, hsa-miR-449c-3p, hsa-miR-497-3p, hsa-miR-573, hsa-miR-29c-3p, hsa-miR-29a-3p, hsa-miR-4325, hsa-miR-199b-3p, hsa-miR-466,
hsa-miR-130a-3p, hsa-miR-3180-3p, hsa-miR-3185, hsa-miR-767-3p, hsa-miR-3174, hsa-miR-196b-3p, hsa-miR-548c-3p, hsa-miR-877-3p, hsa-miR-129-2-3p, hsa-miR-500a-3p, hsa-miR-298, hsa-miR-30a-3p, hsa-miR-4282, hsa-miR-3143, hsa-miR-548o-3p, hsa-miR-484, hsa-miR-154-3p, hsa-miR-921, hsa-miR-100-3p, hsa-miR-16-1-3p, hsa-miR-196a-3p, hsa-miR-214-3p, hsa-miR-590-3p, hsa-miR-2052, hsa-miR-513a-3p,
hsa-miR-597-5p, hsa-miR-507
